Relations of Homo sapiens CCSER1 in curated interaction databases, through Pathway Commons

CCSER1 interacts with CIT (BioGRID) [PMID 31586073]; CYLD (BioGRID) [PMID 27591049]; DYNLL1 (BioGRID) [PMID 33961781, 35271311]; FBXL17 (BioGRID) [PMID 31560077]; HSF2BP (IntAct/BioGRID) [PMID 32296183]; LMO3 (IntAct/BioGRID) [PMID 32296183]; MAPRE1 (IntAct/BioGRID) [PMID 32296183]; MAPRE3 (IntAct/BioGRID) [PMID 32296183]; NDE1 (IntAct/BioGRID) [PMID 28514442, 33961781]; NDEL1 (IntAct/BioGRID) [PMID 17043677, 28514442, 31413325, 33961781]; OCLN (BioGRID) [PMID 34079125]; PGAM4 (BioGRID) [PMID 33961781]; RPSA2 (BioGRID) [PMID 33961781]; SFN (IntAct/BioGRID) [PMID 36931259]; SMYD2 (IntAct/BioGRID) [PMID 28514442, 33961781]; VIRMA (BioGRID) [PMID 29507755]; YWHAB (IntAct/BioGRID) [PMID 36931259]; YWHAE (IntAct/BioGRID) [PMID 36931259]; YWHAG (IntAct/BioGRID) [PMID 36931259]; YWHAH (IntAct/BioGRID) [PMID 36931259]; YWHAQ (IntAct/BioGRID) [PMID 36931259]; YWHAZ (IntAct/BioGRID) [PMID 36931259].